# abnormality of nail color

Organism: Homo sapiens
Source: Harmonizome dataset HPO Gene-Disease Associations
Set type: phenotype
Association: gene-phenotype associations by mapping disease genes to disease phenotypes
Measurement: association by data aggregation

An anomaly of the color of the nail. (Human Phenotype Ontology, HP_0100643)

Genes (11):
KRT6B, KIF11, KRT6A, GJB2, TRPS1, KRT17, STK11, PLCD1, ABCA12, GJB6, KRT16

Link: http://compbio.charite.de/hpoweb/showterm?id=HP:0100643
